GO term: positive regulation of TOR signaling
Species: Caenorhabditis elegans
Database: Gene Ontology annotations
Description: Any process that activates or increases the frequency, rate or extent of TOR signaling.
Identifier: GO:0032008
Synonyms: positive regulation of target of rapamycin signaling pathway; positive regulation of target of rapamycin signalling pathway; positive regulation of TOR signaling pathway; positive regulation of TOR signalling pathway; up regulation of TOR signaling pathway; up-regulation of TOR signaling pathway
Parent terms: is a regulation of TOR signaling; is a positive regulation of intracellular signal transduction
Regulates: positively regulates TOR signaling
Child terms with annotated genes: positive regulation of TORC1 signaling (15); positive regulation of TORC2 signaling (1)
Aspect: biological process
Evidence codes: IBA biological aspect of ancestor; IEA electronic annotation; IGI genetic interaction; ISS sequence or structural similarity

Genes annotated directly (4):
- rheb-1 (GTP-binding protein Rheb homolog 1): involved in, ISS
- raga-1 (GTP-binding protein): involved in, IGI with let-363 PMID:20523893
- npp-20 (Protein SEC13 homolog): involved in, IBA
- lmtr-2 (Ragulator complex protein LAMTOR2 homolog): involved in, IEA; ISS

Further genes annotated to more specific terms (12):
cyk-3, F39C12.1, lmtr-3, ragc-1, wac-1.1, mel-26, T26C12.3, flcn-1, otub-4, prk-2, lmtr-5, npp-18
